GO term: maintenance of lens transparency
Species: Bos taurus
Database: Gene Ontology annotations
Description: A homeostatic process in which the lens is maintained in a highly refractive, transparent state to allow for optimal focusing of light on the retina.
Identifier: GO:0036438
Synonyms: maintenance of ocular lens transparency; preservation of lens transparency
Parent terms: is a tissue homeostasis
Aspect: biological process
Evidence codes: IEA electronic annotation; ISS sequence or structural similarity

Genes annotated directly (2):
- MIP (major intrinsic protein of lens fiber): involved in, ISS; IEA
- ALDH1A1 (aldehyde dehydrogenase 1 family member A1): involved in, ISS

Genes annotated directly: involved in, IEA (4):
A0AAA9TJD5, FOXC1, GCNT2, VPS13B
